frontal lobe epilepsy
Rattus norvegicus, Rat Genome Database disease ontology annotations

A focal epilepsy that is characterized by recurring seizures that affect one hemisphere of the brain.

Identifier: DOID:3331
Synonyms: anterior fronto-polar epilepsies; Anterior Fronto-Polar Epilepsy; Benign Frontal Childhood Epilepsy; cingulate epilepsies; Cingulate Epilepsy; Frontal Lobe Epilepsies
Parent terms: is a focal epilepsy
Child terms with annotated genes: autosomal dominant nocturnal frontal lobe epilepsy (20)
Evidence codes: ISO sequence orthology

Genes annotated directly (4):
- Chrna4 (cholinergic receptor nicotinic alpha 4 subunit): ISO from CTD PMID:12823585
- Kcnt1 (potassium sodium-activated channel subfamily T member 1): ISO from CTD PMID:23086396
- Slc4a10 (solute carrier family 4 member 10): ISO from CTD PMID:18413482
- Chrnb2 (cholinergic receptor nicotinic beta 2 subunit): ISO from CTD PMID:14996991

Further genes annotated to more specific terms (17):
Chrna2, Crh, Depdc5, Gabrg2, Kcnq2, Kctd13, Lgi1, Mtor, Nprl3, Oplah, Prima1, Scn1a, Slc6a1, Smarca2, Spag1, Tbc1d24, Tsc1
